Organism: Saccharomyces cerevisiae S288C
Source: Alliance of Genome Resources disease annotations
Evidence codes: IEA electronic annotation

Associated genes (6):
- SSO1 (syntaxin): implicated via orthology, IEA based on STX1A (Hsa)
- VPS73 (putative sugar transporter): marker via orthology, IEA based on SLC2A1 (Hsa)
- GTT2 (glutathione transferase GTT2): implicated via orthology, IEA based on GSTT1 (Hsa)
- SSO2 (syntaxin): implicated via orthology, IEA based on STX1A (Hsa)
- HOS1 (histone deacetylase): marker via orthology, IEA based on HDAC8 (Hsa)
- VVS1 (Vvs1p): marker via orthology, IEA based on SLC2A1 (Hsa)

Disease: Hirschsprung's disease
A megacolon that is characterized by a blockage of the large intestine due to improper muscle movement in the bowel.
Identifier: DOID:10487
Synonyms: aganglionic megacolon; colonic aganglionosis; congenital intestinal aganglionosis; congenital megacolon; Hirschsprung disease; Hirschsprungs disease
Parent terms: is a megacolon; is a Digestive System Abnormalities
